Organism: Homo sapiens
Source: miEAA, miRTarBase mature

microRNAs (67):
- hsa-miR-3913-5p
- hsa-miR-6860
- hsa-miR-508-5p
- hsa-miR-3672
- hsa-miR-335-5p
- hsa-miR-149-3p
- hsa-miR-6771-3p
- hsa-miR-4797-5p
- hsa-miR-122-5p
- hsa-miR-6500-3p
- hsa-miR-3135b
- hsa-miR-106a-3p
- hsa-miR-3652
- hsa-miR-3666
- hsa-miR-196a-3p
- hsa-miR-6864-3p
- hsa-miR-6501-5p
- hsa-miR-3714
- hsa-miR-130a-3p
- hsa-miR-6893-5p
- hsa-miR-7158-5p
- hsa-miR-4293
- hsa-miR-887-5p
- hsa-miR-3664-5p
- hsa-miR-4284
- hsa-miR-6513-5p
- hsa-miR-7703
- hsa-miR-7106-5p
- hsa-miR-661
- hsa-miR-6799-5p
- hsa-miR-301a-3p
- hsa-miR-759
- hsa-miR-3187-5p
- hsa-miR-6510-3p
- hsa-miR-6788-5p
- hsa-miR-4295
- hsa-miR-6512-3p
- hsa-miR-4423-5p
- hsa-miR-504-3p
- hsa-miR-6883-5p
- hsa-miR-4430
- hsa-miR-4252
- hsa-miR-4522
- hsa-miR-3614-5p
- hsa-miR-873-3p
- hsa-miR-766-3p
- hsa-miR-24-3p
- hsa-miR-744-3p
- hsa-miR-30c-1-3p
- hsa-miR-3937
- hsa-miR-450a-1-3p
- hsa-miR-939-3p
- hsa-miR-940
- hsa-miR-6785-5p
- hsa-miR-5189-5p
- hsa-miR-454-3p
- hsa-miR-6808-5p
- hsa-miR-3122
- hsa-miR-4728-5p
- hsa-miR-5586-3p
- hsa-miR-612
- hsa-miR-1285-3p
- hsa-miR-301b-3p
- hsa-miR-30c-2-3p
- hsa-miR-130b-3p
- hsa-miR-6720-5p
- hsa-miR-4793-3p

microRNA set: SMTNL2
